# middle cervical ganglion TH neuron, peripheral nervous system

Organism: Homo sapiens
Source: Human Reference Atlas ASCT+B tables
Organ: peripheral nervous system
References: Kokubun (2019) http://dx.doi.org/10.1016/j.tice.2019.04.006; http://dx.doi.org/10.1016/j.tice.2019.04.006

Protein markers (1):
TH

Located in: middle cervical ganglion
